# Leber congenital amaurosis 12

Organism: Danio rerio
Source: Alliance of Genome Resources disease annotations
Evidence codes: IEA electronic annotation

A Leber congenital amaurosis that has material basis in mutation in the RD3 gene on chromosome 1q32.

Associated genes (1):
- rd3 (retinal degeneration 3, GUCY2D regulator): implicated via orthology, IEA based on RD3 (Hsa), Rd3 (Mmu)

Identifier: DOID:0110080
Synonyms: LCA12; RD3-RELATED CONDITION; Rod-cone dysplasia 2
Parent terms: is a autosomal recessive disease; is a Leber congenital amaurosis
